Organism: Mus musculus
Source: Gene Ontology annotations
Aspect: biological process
Evidence codes: IGI genetic interaction; NAS non-traceable author statement

Genes annotated directly (3):
- Duoxa1 (dual oxidase maturation factor 1): acts upstream of or within, IGI with Duoxa2 PMID:22301785 | involved in, NAS PMID:25761904
- Duox1 (dual oxidase 1): involved in, NAS PMID:25761904
- Duoxa2 (dual oxidase maturation factor 2): acts upstream of or within, IGI with Duoxa1 PMID:22301785

Complexes and other annotated entities (1):
- DUOX1-DUOXA1 dual oxidase complex: involved in, NAS PMID:25761904

Further genes annotated to more specific terms (5):
Ctns, Gata3, Hpn, Pax8, Slco1c1

GO term: regulation of thyroid hormone generation
Any process that modulates the frequency, rate or extent of thyroid hormone generation.
Identifier: GO:2000609
Parent terms: is a regulation of hormone metabolic process
Regulates: regulates thyroid hormone generation
Child terms with annotated genes: positive regulation of thyroid hormone generation (5)
